Influenza A virus (A/Iowa/1943(H1N1)): curated Gene Ontology annotations
Source: UniProt-GOA
Evidence codes: ISS sequence or structural similarity

symbiont-mediated suppression of host cytoplasmic pattern recognition receptor signaling pathway via inhibition of MAVS activity (biological process, GO:0039545)
- PB1 (Protein PB1-F2): involved in, ISS

host cell cytoplasm (cellular component, GO:0030430)
- PA (Protein PA-X): located in, ISS

host cell nucleus (cellular component, GO:0042025)
- PA: located in, ISS
